Gene set: extrinsic cardiomyopathy
Species: Homo sapiens
Database: Harmonizome dataset DISEASES Text-mining Gene-Disease Association Evidence Scores
Description: A cardiomyopathy that is characterized by the pathology occuring outside of the myocardium. (Human Disease Ontology, DOID_3978)
Set type: disease
Association: gene-disease associations from automated text-mining of biomedical literature
Measurement: association by text-mining

Genes (1283):
ACE, TNNT2, CRP, ITGA2B, TNNI3, PLAT, APOB, MB, AMH, PIK3C2A, INS, PLG, COG2, APOA1, LPA, NOS3, NPPA, IL6, SERPINC1, F3, VWF, F7, SERPINE1, SELP, ETV3,
APOE, SOD2, ALB, KNG1, CETP, LDB3, NPPB, AKT1, TNF, F2, MMP9, ICAM1, UBAP1, GJA1, PON1, HMGCR, GOT2, FABP3, LPL, CKB, APOC3, MPO, LDLR, CASP3, PPBP,
REN, CYP2C19, EDN1, CAT, GPX1, GPX5, GPX4, CKMT1A, PLA2G7, CKM, CKMT2, LDHA, VCAM1, APOA2, CD40LG, CKMT1B, CCL2, PCSK9, SELE, AGT, SERPINF2, GOT1, DNAH8, MTHFR, F5,
F2R, MMP2, GATA4, PAPPA, BAX, ITGB3, PLA2G1B, PLN, VEGFA, IL1B, PF4, MGAM, CD34, PTGS2, CXCL12, VASP, AGTR1, SMUG1, TFPI, TIMP1, PROM1, LEP, ADM, CST3, FGF2,
OLR1, LDHAL6B, IL10, MYH6, HMOX1, HBA2, PPARG, ATP12A, ATP4A, LCAT, F8, APOA5, HBA1, LDHAL6A, TGFB1, IGF1, CD4, DNTT, TSPO, ADRB1, TLR4, THBD, ABCA1, RETN, MMP1,
LDHB, GP6, PPARA, F12, DECR1, SIX4, KIF6, GDF15, ANXA5, PGF, NR3C2, MMP3, USF1, LDHC, KDR, EDNRA, PPIG, FN1, PRRC2A, PROS1, DLL1, HTRA2, STAT3, CD79A, SCARB1,
HP, HPR, HIF1A, LGALS2, ITGAM, SULT4A1, CXCL8, POU2F3, ANGPT1, HSPD1, ITGA2, PON2, ALDH2, PYGB, FGF1, PYGL, IRF6, RYR2, HMGB1, PYGM, ADRB2, NPR1, PDE5A, MLX, ADCY2,
CXADR, HSPA4, IL18, CHD1L, ESR1, GUCY2C, SCAI, PLAU, ALOX5AP, GGT1, HLA-DOB, CD36, SPP1, CTF1, JUN, PTGS1, CMA1, POMC, CDH5, DSE, ATP2A2, SHBG, CP, PTGIR, TXN,
NPPC, TNFRSF11B, CPB2, KMT2A, LIPC, ACE2, SLC8A1, TMSB4X, EFS, GCG, LATS2, FTH1, PER2, GSR, FGB, ADORA1, THBS4, F9, SAA1, IGLV2-8, FTL, IGLV2-14, PSMA6, PHACTR1, TBXAS1,
CD68, CYBA, PARP1, F10, MEF2A, MEF2C, GNB3, TF, BBS2, PER1, DPP4, GJA4, NOS2, APOA4, MPIG6B, KCNJ13, CD40, TAC1, PSRC1, MYDGF, AAAS, MME, GP1BA, MGP, CELSR2,
MTTP, LDLRAP1, SELL, ERAS, C5AR1, LTA, GRK2, TXNL4B, CCR2, BTN2A1, TBXA2R, NPY, CREM, GHRL, IL1RN, TIMP2, SORT1, GLB1, CA5B, ZNF667, TERF2, NCR3, SELPLG, CD1C, TLR2,
CALCA, KCNJ8, TNC, TIMP4, GSTA4, PTH, CALM1, GAP43, GSTA1, TPTE, CCR5, GSTA3, TPM1, GSTA2, ESAM, KCNA4, GOLPH3, SCN5A, PLTP, PLA2G2A, PPIF, MAPK14, EXTL1, SOD3, MIF,
CAV3, MBTPS1, FBXL20, CCN2, CS, ARL6IP5, CARD17P, PLA2G10, MMP14, GPANK1, CASQ2, BCL2, FLT1, PON3, PROCR, PTGIS, TRIP12, JAK2, NGF, INTS11, CYP2C9, LCN2, UTS2, AVP, FBXO42,
NT5E, APOH, SEBOX, FBL, PNMA2, MMP8, SHC2, PCLAF, IL2, ALPL, GAPDH, TXNL1, PTCRA, CALM3, CALM2, KCNJ11, ALPP, CXCL16, BRAP, FGA, ALPG, CBS, CASQ1, ZNF627, TAS2R50,
SMAD2, LIPG, HSPA1A, THUMPD1, F13A1, EPO, GSK3B, TNFRSF1A, FBLL1, NONO, ELP1, CLEC2B, THY1, PRIMA1, CYP3A4, MAPK3, P2RY12, BNIP3, MLC1, CADM1, CAST, ELANE, SCARB2, COG1, FASLG,
BCL2L1, IGLV3-9, FOXP3, AIRE, ATP1A1, FOS, CD63, FPGT, CLEC3A, BMS1, NDUFS4, ALOX5, RAMP2, ADAMTS13, TGM4, LST1, AGER, IL1A, CTH, BDKRB2, ABO, HAND2, LARS1, KHK, UBR5,
HCN4, EPHA4, SIRT1, NUTM1, CTSD, FABP2, MCAM, PRF1, ADD1, CTNS, IDH2, PER3, CLEC10A, MYL2, MDH2, C3, CDKN2B, MTHFD1L, IL33, ACTG1, LGALS3, NOX4, HBD, HPSE2, MDH1,
KLK1, NFKBIA, TNFSF4, ADA, ACTB, MYL3, NOTCH1, FGG, SPINK5, OR13G1, CD59, LCK, CYP11B2, MIB2, STAT1, GET4, TRPV1, CASP9, SMAD3, CPN1, HAND1, NAMPT, SULT2A1, ZBTB48, TH,
FDPS, CCL13, VEGFB, ENPP1, COL18A1, PPP1R12A, SAMD11, KIF2C, RAMP3, MAEA, AHSG, RNASEH2A, APLNR, CA3, THBS1, LMNA, CRYAB, ADO, SAA2, EPHX2, OR10T2, TNFRSF1B, COL1A2, GRN, DNASE1,
ACSL1, ADAMTS1, FUT2, S100A1, ESR2, CCL5, COX5A, LRP8, CILP2, SERPINA5, CYP2J2, BECN1, WDR12, GUSB, MYH15, ACAP3, CASP8, TTN, FADS1, FADS2, EIF2AK3, TP53, CXCL10, GNB1, CAV1,
MMP7, HBB, MAD2L2, AHR, ADRB3, ANGPT2, JKAMP, BSG, MIA3, CYGB, MTOR, CYP7A1, TFG, MYD88, LOX, FAT1, ABCG5, PPT1, AIFM1, SPSB1, PPARD, SRC, KLKB1, NFKBIL1, BDKRB1,
DDIT3, ADRA1D, CCL3, ABCB1, CTSB, ANG, KCNJ2, TCF21, IL17A, TRIB1, PDYN, EDA, MYOCD, S100B, RYR1, ADIPOR1, CD44, LRSAM1, KCNAB2, AMY2A, CALCRL, FDFT1, TTR, GLA, CSF2,
CXCR4, SERPIND1, TNFRSF4, MMP12, VAMP8, RAMP1, HGF, MEGF6, VCL, ACADS, NKX2-5, SCGB1D2, IL6R, S100A9, GCLM, PLIN1, GLP1R, UCP2, CD55, LPAL2, PIK3CG, MLYCD, NAP1L2, RALGDS, FGF4,
CX3CR1, THAP5, SERPINA4, NPR3, PTGDS, KRT3, CR1, EPOR, NSD2, SPARC, CNR1, SOAT1, ATIC, SIRPA, MIR21, HES2, OR4F29, FBLIM1, KLK3, PFKM, KIF1B, MTARC1, NDUFS7, WAPL, GCLC,
CSN1S1, ADH1B, MET, PROKR1, NR1H4, MON2, OR10A4, CEL, ENTPD1, APOC2, GSTM2, C1QTNF12, DAXX, UCN, TIMP3, ILK, HFE, FBXO2, MYLK, ADAMTS7, IGFBP1, GJC1, P2RY1, PCNA, ABCC9,
SERPING1, MMP13, TBPL1, CD151, CSF3, VKORC1, ADORA3, OR10K2, SERPINA6, AK1, BCHE, APOC1, ABCC8, TLR3, PBX4, AMD1, IL4, PALLD, ARHGEF16, CCNA2, IFNA6, CD163, CXCL9, RBP4, PCSK7,
IGFBP3, NANP, FSTL1, THBS2, LEPR, PLA2G12A, MAPT, ACP3, SCD, HSPB7, EXOSC4, DCPS, AKR1B1, RRM2, ADRA1A, FGF21, MBL2, EGR1, RER1, DMD, APOC4, INA, TBX5, CA2, HLA-DMA,
IGLL5, UCP3, TNFRSF14, MACO1, XIAP, SREBF2, PSMC6, OGDH, ADORA2B, PTGES, USO1, BRINP3, C4A, CFAP74, CCR1, MTR, S100A8, CD3D, SLC9A1, EGLN3, SLC6A15, S1PR3, GSTT4, GSTT1, SMAD7,
NRG1, HRG, PRSS21, ADIPOR2, CTSC, G6PD, SERPINB6, DDAH2, ARG1, SDC4, DNASE2B, BGN, KCNQ1, CHD1, OR10R2, MYBPHL, TOR2A, PPAN, ABCG8, FXYD1, PRAMEF20, DGKZ, CD1D, ARRB1, KCNA5,
IL31RA, WASH7P, PATE1, ABCC6, MAP3K5, SIX5, THPO, GJA5, WASHC1, CYP4F2, PPIA, NANOG, PTEN, ACTC1, WASH6P, ITGA4, DBT, SCNN1D, CSRP3, FTO, PKLR, MYOM2, ALOX15, NAT10, FGD1,
ADH1A, OR10K1, NPS, IL2RA, CFD, FOXG1, ACOT7, KCNH2, GSTM1, EED, MEN1, LXN, CHD3, SH2B3, GHSR, WASF3, MAPKAPK2, ATP10D, PTH1R, DCN, IDH1, MMD, FOXO1, RHOA, NPC1L1,
RPS6KB1, SARDH, DBH, CLCN6, NLE1, CD86, BMP2, TAB1, GLS, CTSS, NES, TBX21, NR3C1, IGLV5-48, ILF3, KCNE2, FOXJ2, PDE4D, RAC3, IRX2-DT, PTP4A1, TDRD10, ECE1, BAD, SST,
MYL12B, CYP1A2, RAC1, TNNT1, AMPD1, LYZ, CCDC27, MAPK1IP1L, NALF2, ITGAL, CTSG, BMP2K, CD69, MAP9, P2RX3, ADRA1B, STXBP5, TNFRSF25, PTGDR, LTA4H, FOXD3, SYT1, PPARGC1B, TAGLN, PXDN,
TLL1, SRI, S1PR2, MRS2, TXNIP, MRC1, EEF1A2, MYEF2, PIK3CB, PIDD1, IARS1, PDGFB, SLC17A5, DRC11, C12orf43, RRP12, SENP2, FAM174A, MAK16, DYNLL1, LAG3, MYH11, RPIA, CLPS, EPHA6,
APOM, BCL2L11, DNAJC16, PRAC1, TFAM, ISL1, CHGA, CYP2C8, COLQ, BDNF, CSN3, TES, ZFHX3, SLC6A2, DDAH1, HSPA8, MAPK8, NVL, CXCR2, BLVRA, B2M, SCN3B, NEBL, ABCG1, KCNE1,
TBX15, EDN3, CAMK2G, FGF23, SRF, LIMS2, HLA-DQB1, DSP, AQP7, SLC71A1, PTPN3, CD2BP2, SDC1, CEP104, C1QTNF9, MIR210, MARCHF11, MRPL51, ROCK1P1, PCOLCE, FRMPD1, WRAP73, LIG3, FHL1, PKM,
HPGDS, CX3CL1, HSP90AA1, UAP1, CHIA, IRS1, ZFYVE9, HEY1, CCL7, ALDH4A1, TLR8, PITX1, NPTXR, ASIC3, HNF1A, LPCAT3, ARL15, NLRP3, CIITA, PLA2G5, CYSLTR2, GLRX, OSM, NOX1, ABCG2,
IL18BP, ABRAXAS2, BAZ2B, ST6GALNAC4, PPP3CB, SLC35E2B, FUT4, CRH, PGRMC1, AFG2A, RRM1, CES1, DPF2, CUX2, CABIN1, XDH, FADS3, SAR1A, ADM2, CLU, AKR7A3, RERE, GLS2, RAP2B, NACAD,
TRIM37, KCNMA1, LIMS3, DMGDH, SELENBP1, IL12RB1, OPRK1, ARRB2, RAB1B, MARS1, TYW3, PDGFC, ROCK1, FLNA, SGCD, MAVS, CDK11A, BMP1, SLC6A4, RRS1, MASP2, GH1, TRPC4, APOBR, CFH,
OLFML3, SOCS3, NAA50, CAV2, GORASP2, TOP3A, HLA-DRA, MC4R, CDH4, SLC36A3, CREB1, DVL1, IGLV9-49, F2RL3, HNRNPUL1, ARF3, TUBGCP4, PDCD4, SERP1, EXT1, SAMD4B, MAP4, CDH2, WDFY2, MIA,
F2RL1, CD93, FABP4, ATP1A1-AS1, SCN4A, IFNA1, JPH2, PSME4, TBCE, CLEC16A, DAB2IP, ATP5PF, ADRA2B, SEZ6L, GGT2P, JAG1, EPHA2, ITGB2, ZDHHC23, PDZK1, IRF3, CD276, DNM1L, COMT, EDN2,
CLEC3B, NFE2L2, NR1I2, SLC9A6, SPAG9, HLA-B, CALR, PHF12, ADAM17, MIR186, FCGR2A, F13B, HLA-C, CELA2A, RIPK1, AGTR2, TRIM72, CCDC85B, NR1H3, PNPLA2, SLC22A3, NCBP1, CDIPT, HDAC9, INSIG2,
NKX6-2, PLGLB1, CCL4, ADIPOQ, FANCB, PEAR1, LARP6, INIP, ECHDC3, PTAFR, DNAJC5B, CTLA4, ELSPBP1, AP1G2, NADK, IKBKB, RPS6, KIF9, CERS5, CKLF, ERH, SERPINB1, LAP3, PKP2, MIR133B,
TFRC, PDE4A, UBE2Z, UFM1, FSTL4, ITGB1BP2, DTNA, ENPEP, NOL9, ATF6, NDUFB5, OPA1, SPRED1, MIR223, GNLY, GDA, TMBIM1, PLA2G6, AMBP, CYP2D6, BORA, NDUFS3, KLHL17, SRY, SREBF1,
BET1, GAS6, CILK1, RCAN1, GSN, PPP3R1, C1R, DCD, ZNF208, SELENOS, CARTPT, KCNMB1, PTMS, PLCL1, NCAM1, AKAP10, TNFRSF12A, NTS, TBX1, P2RX4, MDK, SACS, HLA-A, FRG2B, CYFIP2,
AARD, GNA15, KL, PARP15, ARHGAP30, CNOT1, ADM5, FGFR1, DIABLO, LARGE2, ATP11A, TNFSF8, NTSR1, CD70, TNFSF9, CHM, IFNA5, IFNA13, COQ9, OAT, CD27, SOCS1, ARF1, PIGY, GZMA,
TNXB, LGALS9, TNXA, B3GAT1, SOAT2, RXRA, CYP2E1, ZNF354B, SLC27A1, H2AC20, H2AC18, H2AC19, BNIP2, COX6A2, SLC25A4, SIX6, IFNB1, IFIH1, GPR148, FBRS, EOMES, STAT4, STING1, SEMA4A, DYNC1LI1,
CD8A, COX6A1, JUP, LSR, TREX1, RIGI, PSMB10, QDPR, JMY, ARHGEF4, RAG2, PHGDH, RPS20, LY6E, IRF9, NELFCD, HADH, ICOSLG, EDEM1, RBMS1, HLA-E, AIF1, DNAJB9, RAG1, DLD,
DMBX1, AP1M2, FTMT, HTN3, DUOX1, IFNA2, ERN1, TLR9, DUOX2, NDUFV1, TYK2, TPI1, IRF1, IRF7, AP2M1, TDP2, CD80, NEFM, HES5, SPRY1, EIF2S1, TP53BP2, RBMY1A1, MYL11, SLC25A6,
ZC3H12A, TRAC, NFKBIE, MSTN, FBXL15, ZNF148, FBXO17, HACL2, IGHV1-2, PDCD1, HRH1, NEXN, ARSI, GATA3, CLMP, STAT2, CD19, GJB6, CLC, TRIM21, AKAP9, PCBP2, ARR3, EIF4B, CSNK2B,
GRB2, CISH, SNTA1, GDI2, RPTOR, PLXNB1, CCNE1, NTF4, IL17RA, DNASE2, DNA2, IL27, CXCR3, GYPC, VIL1, IL22, ADAM23, GPR135, ACSS2, DR1, H1-1, IFNGR1, RASA1, SORBS1, IL21,
INSR, TMPRSS13, DLEC1, HLA-DRB1, BIN3, CHRFAM7A, RELA, DPP6
